Sturnus vulgaris: curated Gene Ontology annotations
Source: UniProt-GOA
Evidence codes: ISS sequence or structural similarity; NAS non-traceable author statement

steroid binding (molecular function, GO:0005496)
- ESR2 (Estrogen receptor beta): enables, ISS

positive regulation of luteinizing hormone secretion (biological process, GO:0033686)
- B7U897 (Progonadoliberin): involved in, NAS PMID:1564423
- B8YA49 (Progonadoliberin-1): involved in, NAS PMID:1564423
- GNRH1 (Progonadoliberin-1): involved in, NAS PMID:1564423
